GO term: positive regulation of gene expression, epigenetic
Species: Bos taurus
Database: Gene Ontology annotations
Description: An epigenetic process that increases gene expression at specific genomic regions through chromatin remodeling either by modifying higher order chromatin fiber structure, nucleosomal histones, or the cytosine DNA demethylation.
Identifier: GO:0141137
Synonyms: activation of gene expression, epigenetic; up regulation of gene expression, epigenetic; up-regulation of gene expression, epigenetic; upregulation of gene expression, epigenetic
Parent terms: is a positive regulation of gene expression; is a epigenetic regulation of gene expression
Child terms with annotated genes: transcription initiation-coupled chromatin remodeling (41)
Aspect: biological process
Evidence codes: IEA electronic annotation

Genes annotated directly (2):
- ALKBH1 (alkB homolog 1, histone H2A dioxygenase): involved in, IEA
- ALKBH4 (alkB homolog 4, lysine demethylase): involved in, IEA

Further genes annotated to more specific terms (41):
- PRMT3 (protein arginine methyltransferase 3)
- KDM5A (lysine demethylase 5A)
- APOBEC1 (apolipoprotein B mRNA editing enzyme catalytic subunit 1)
- APEX1 (apurinic/apyrimidinic endodeoxyribonuclease 1)
- AICDA (activation induced cytidine deaminase)
- WDR5 (WD repeat domain 5)
- MYOCD (myocardin)
- ATAD2B (ATPase family AAA domain containing 2B)
- SPHK2 (sphingosine kinase 2)
- WBP2 (WW domain binding protein 2)
- KMT2A (lysine methyltransferase 2A)
- NOC2L (NOC2 like nucleolar associated transcriptional repressor)
- MACROH2A1 (macroH2A.1 histone)
- APOBEC2 (apolipoprotein B mRNA editing enzyme catalytic subunit 2)
- FAM47E (family with sequence similarity 47 member E)
- TET2 (tet methylcytosine dioxygenase 2)
- CTCFL (CCCTC-binding factor like)
- OGG1 (8-oxoguanine DNA glycosylase)
- RBM14 (RNA binding motif protein 14)
- VPS72 (vacuolar protein sorting 72 homolog)
- BRD7 (bromodomain containing 7)
- TRMT112 (tRNA methyltransferase activator subunit 11-2)
- PHF2 (PHD finger protein 2)
- ASH2L (ASH2 like, histone lysine methyltransferase complex subunit)
- ATF2 (activating transcription factor 2)
- DPY30 (dpy-30 histone methyltransferase complex regulatory subunit)
- ZNHIT1 (zinc finger HIT-type containing 1)
- USP21 (ubiquitin specific peptidase 21)
- EP300 (E1A binding protein p300)
- SMARCA4 (SWI/SNF related, matrix associated, actin dependent regulator of chromatin, subfamily a, member 4)
- MEN1 (menin 1)
- KAT7 (lysine acetyltransferase 7)
- ARID5B (AT-rich interaction domain 5B)
- GLYR1 (glyoxylate reductase 1 homolog)
- TET1 (tet methylcytosine dioxygenase 1)
- SMARCB1 (SWI/SNF related, matrix associated, actin dependent regulator of chromatin, subfamily b, member 1)
- SMARCD1 (SWI/SNF related, matrix associated, actin dependent regulator of chromatin, subfamily d, member 1)
- RBBP5 (RB binding protein 5, histone lysine methyltransferase complex subunit)
- ATAD2 (ATPase family AAA domain containing 2)
- KAT8 (lysine acetyltransferase 8)
- LOC100300042 (protein FAM47E)
